Seckel syndrome 5
Mus musculus, Alliance of Genome Resources disease annotations

A Seckel syndrome that has material basis in homozygous or compound heterozygous mutation in the CEP152 gene on chromosome 15q21.

Identifier: DOID:0070012
Synonyms: SCKL5
Parent terms: is a Seckel syndrome
Evidence codes: IEA electronic annotation

Associated genes (1):
- Cep152 (centrosomal protein 152): implicated via orthology, IEA based on CEP152 (Hsa)
